Curated Gene Ontology annotations of one organism
Evidence codes: ISS sequence or structural similarity

mitochondrial inner membrane (cellular component, GO:0005743)
- MT-CYB (Cytochrome b): located in, ISS

Organism: Zaratornis stresemanni
